Organism: Homo sapiens
Source: miEAA, GO Annotations indirect mature

microRNAs (426):
hsa-let-7e-5p, hsa-miR-1-3p, hsa-miR-101-3p, hsa-miR-103a-3p, hsa-miR-105-5p, hsa-miR-106a-3p, hsa-miR-106a-5p, hsa-miR-106b-3p, hsa-miR-106b-5p, hsa-miR-107, hsa-miR-10a-5p, hsa-miR-10b-5p, hsa-miR-1179, hsa-miR-1180-5p, hsa-miR-1185-5p, hsa-miR-1199-5p, hsa-miR-122-5p, hsa-miR-1225-3p, hsa-miR-1228-3p, hsa-miR-1238-3p, hsa-miR-124-3p, hsa-miR-1249-5p, hsa-miR-1250-3p, hsa-miR-1251-3p, hsa-miR-125a-3p,
hsa-miR-125b-5p, hsa-miR-126-3p, hsa-miR-1265, hsa-miR-1276, hsa-miR-1277-5p, hsa-miR-128-1-5p, hsa-miR-128-2-5p, hsa-miR-128-3p, hsa-miR-1287-5p, hsa-miR-129-1-3p, hsa-miR-129-2-3p, hsa-miR-1295b-5p, hsa-miR-1304-3p, hsa-miR-130a-3p, hsa-miR-130a-5p, hsa-miR-130b-3p, hsa-miR-130b-5p, hsa-miR-132-5p, hsa-miR-1343-3p, hsa-miR-136-5p, hsa-miR-138-5p, hsa-miR-140-3p, hsa-miR-141-3p, hsa-miR-142-5p, hsa-miR-144-3p,
hsa-miR-1470, hsa-miR-148a-5p, hsa-miR-149-3p, hsa-miR-152-3p, hsa-miR-153-3p, hsa-miR-1537-5p, hsa-miR-155-3p, hsa-miR-155-5p, hsa-miR-15b-3p, hsa-miR-16-5p, hsa-miR-17-3p, hsa-miR-17-5p, hsa-miR-181a-5p, hsa-miR-181b-5p, hsa-miR-181c-5p, hsa-miR-182-5p, hsa-miR-18a-5p, hsa-miR-190a-3p, hsa-miR-190b-5p, hsa-miR-1912-3p, hsa-miR-1914-3p, hsa-miR-192-3p, hsa-miR-193a-3p, hsa-miR-193b-3p, hsa-miR-195-5p,
hsa-miR-196a-5p, hsa-miR-19a-3p, hsa-miR-19b-3p, hsa-miR-200a-3p, hsa-miR-200a-5p, hsa-miR-200c-3p, hsa-miR-200c-5p, hsa-miR-205-5p, hsa-miR-20a-3p, hsa-miR-20a-5p, hsa-miR-20b-5p, hsa-miR-21-3p, hsa-miR-21-5p, hsa-miR-2116-3p, hsa-miR-212-5p, hsa-miR-214-3p, hsa-miR-216a-5p, hsa-miR-216b-3p, hsa-miR-216b-5p, hsa-miR-217-5p, hsa-miR-22-3p, hsa-miR-221-3p, hsa-miR-222-3p, hsa-miR-223-5p, hsa-miR-2355-5p,
hsa-miR-23a-3p, hsa-miR-23b-3p, hsa-miR-25-3p, hsa-miR-25-5p, hsa-miR-2681-3p, hsa-miR-26a-1-3p, hsa-miR-26a-2-3p, hsa-miR-26a-5p, hsa-miR-26b-5p, hsa-miR-297, hsa-miR-299-3p, hsa-miR-29a-3p, hsa-miR-29a-5p, hsa-miR-29b-3p, hsa-miR-29c-3p, hsa-miR-301a-3p, hsa-miR-301a-5p, hsa-miR-301b-3p, hsa-miR-302a-3p, hsa-miR-302a-5p, hsa-miR-3065-3p, hsa-miR-31-3p, hsa-miR-3123, hsa-miR-3130-5p, hsa-miR-3143,
hsa-miR-3144-3p, hsa-miR-3150b-3p, hsa-miR-3152-5p, hsa-miR-3154, hsa-miR-3158-3p, hsa-miR-3160-5p, hsa-miR-3179, hsa-miR-3180-5p, hsa-miR-3183, hsa-miR-3184-3p, hsa-miR-3184-5p, hsa-miR-3189-3p, hsa-miR-3190-3p, hsa-miR-32-5p, hsa-miR-3201, hsa-miR-320a-3p, hsa-miR-329-3p, hsa-miR-330-5p, hsa-miR-335-3p, hsa-miR-335-5p, hsa-miR-34a-3p, hsa-miR-34a-5p, hsa-miR-34c-5p, hsa-miR-3613-3p, hsa-miR-3614-3p,
hsa-miR-362-3p, hsa-miR-363-5p, hsa-miR-3652, hsa-miR-3658, hsa-miR-3659, hsa-miR-3665, hsa-miR-3671, hsa-miR-3679-5p, hsa-miR-3688-5p, hsa-miR-3689d, hsa-miR-3690, hsa-miR-3691-3p, hsa-miR-3691-5p, hsa-miR-370-5p, hsa-miR-371b-5p, hsa-miR-373-5p, hsa-miR-375-3p, hsa-miR-376a-3p, hsa-miR-376a-5p, hsa-miR-376b-3p, hsa-miR-376b-5p, hsa-miR-376c-5p, hsa-miR-377-3p, hsa-miR-378a-3p, hsa-miR-382-3p,
hsa-miR-382-5p, hsa-miR-3913-3p, hsa-miR-3914, hsa-miR-3915, hsa-miR-3924, hsa-miR-3925-5p, hsa-miR-3928-3p, hsa-miR-3938, hsa-miR-3941, hsa-miR-411-5p, hsa-miR-423-5p, hsa-miR-425-5p, hsa-miR-4254, hsa-miR-4257, hsa-miR-4267, hsa-miR-4272, hsa-miR-429, hsa-miR-4297, hsa-miR-4303, hsa-miR-4320, hsa-miR-4328, hsa-miR-4430, hsa-miR-4434, hsa-miR-4446-3p, hsa-miR-4455,
hsa-miR-4469, hsa-miR-4482-5p, hsa-miR-4491, hsa-miR-449a, hsa-miR-449b-3p, hsa-miR-449b-5p, hsa-miR-4505, hsa-miR-4510, hsa-miR-4514, hsa-miR-4516, hsa-miR-451a, hsa-miR-4536-3p, hsa-miR-4638-3p, hsa-miR-4642, hsa-miR-4643, hsa-miR-4653-3p, hsa-miR-4657, hsa-miR-4658, hsa-miR-4667-3p, hsa-miR-4668-5p, hsa-miR-4670-5p, hsa-miR-4685-5p, hsa-miR-4688, hsa-miR-4689, hsa-miR-4691-5p,
hsa-miR-4692, hsa-miR-4705, hsa-miR-4710, hsa-miR-4711-3p, hsa-miR-4716-3p, hsa-miR-4723-3p, hsa-miR-4723-5p, hsa-miR-4728-5p, hsa-miR-4736, hsa-miR-4743-5p, hsa-miR-4752, hsa-miR-4753-3p, hsa-miR-4762-3p, hsa-miR-4766-5p, hsa-miR-4768-5p, hsa-miR-4769-3p, hsa-miR-4779, hsa-miR-4784, hsa-miR-4786-5p, hsa-miR-4791, hsa-miR-4793-5p, hsa-miR-4802-3p, hsa-miR-483-3p, hsa-miR-486-5p, hsa-miR-492,
hsa-miR-494-3p, hsa-miR-494-5p, hsa-miR-495-5p, hsa-miR-497-3p, hsa-miR-497-5p, hsa-miR-498-5p, hsa-miR-500a-5p, hsa-miR-501-5p, hsa-miR-5010-3p, hsa-miR-5011-5p, hsa-miR-5088-5p, hsa-miR-5093, hsa-miR-511-3p, hsa-miR-515-5p, hsa-miR-517a-3p, hsa-miR-517c-3p, hsa-miR-5187-3p, hsa-miR-5187-5p, hsa-miR-5189-3p, hsa-miR-5189-5p, hsa-miR-518c-3p, hsa-miR-5194, hsa-miR-5196-3p, hsa-miR-519a-3p, hsa-miR-519c-3p,
hsa-miR-519d-3p, hsa-miR-519d-5p, hsa-miR-519e-5p, hsa-miR-520a-5p, hsa-miR-520d-5p, hsa-miR-524-5p, hsa-miR-525-5p, hsa-miR-532-3p, hsa-miR-543, hsa-miR-545-5p, hsa-miR-548ac, hsa-miR-548as-3p, hsa-miR-548au-3p, hsa-miR-548av-3p, hsa-miR-548bb-3p, hsa-miR-548d-3p, hsa-miR-548h-3p, hsa-miR-548z, hsa-miR-551a, hsa-miR-551b-3p, hsa-miR-552-3p, hsa-miR-552-5p, hsa-miR-5580-3p, hsa-miR-5581-5p, hsa-miR-5589-3p,
hsa-miR-567, hsa-miR-5689, hsa-miR-5692a, hsa-miR-5693, hsa-miR-5698, hsa-miR-5699-5p, hsa-miR-5703, hsa-miR-572, hsa-miR-574-5p, hsa-miR-5787, hsa-miR-583, hsa-miR-603, hsa-miR-607, hsa-miR-6072, hsa-miR-6074, hsa-miR-6077, hsa-miR-6124, hsa-miR-6127, hsa-miR-6129, hsa-miR-6130, hsa-miR-6133, hsa-miR-6134, hsa-miR-615-5p, hsa-miR-616-5p, hsa-miR-627-3p,
hsa-miR-638, hsa-miR-6502-3p, hsa-miR-6512-5p, hsa-miR-6515-3p, hsa-miR-652-5p, hsa-miR-657, hsa-miR-660-3p, hsa-miR-664a-3p, hsa-miR-670-3p, hsa-miR-6728-5p, hsa-miR-6731-5p, hsa-miR-6732-5p, hsa-miR-6734-5p, hsa-miR-6738-5p, hsa-miR-6742-3p, hsa-miR-6743-5p, hsa-miR-6745, hsa-miR-6747-5p, hsa-miR-6749-3p, hsa-miR-6751-3p, hsa-miR-6752-5p, hsa-miR-6758-5p, hsa-miR-6760-5p, hsa-miR-6767-3p, hsa-miR-6769a-3p,
hsa-miR-6769b-3p, hsa-miR-6770-5p, hsa-miR-6781-5p, hsa-miR-6783-3p, hsa-miR-6785-5p, hsa-miR-6790-5p, hsa-miR-6792-3p, hsa-miR-6794-5p, hsa-miR-6795-3p, hsa-miR-6797-5p, hsa-miR-6798-5p, hsa-miR-6800-3p, hsa-miR-6804-5p, hsa-miR-6806-5p, hsa-miR-6807-5p, hsa-miR-6808-5p, hsa-miR-6817-3p, hsa-miR-6818-5p, hsa-miR-6825-5p, hsa-miR-6826-3p, hsa-miR-6826-5p, hsa-miR-6832-5p, hsa-miR-6833-3p, hsa-miR-6836-3p, hsa-miR-6837-5p,
hsa-miR-6840-3p, hsa-miR-6842-3p, hsa-miR-6842-5p, hsa-miR-6849-3p, hsa-miR-6851-5p, hsa-miR-6852-5p, hsa-miR-6856-5p, hsa-miR-6858-3p, hsa-miR-6858-5p, hsa-miR-6865-3p, hsa-miR-6867-5p, hsa-miR-6870-5p, hsa-miR-6873-3p, hsa-miR-6883-5p, hsa-miR-6886-3p, hsa-miR-6887-3p, hsa-miR-6890-5p, hsa-miR-6891-3p, hsa-miR-6893-5p, hsa-miR-7-5p, hsa-miR-7106-5p, hsa-miR-7110-3p, hsa-miR-7110-5p, hsa-miR-7111-5p, hsa-miR-7113-5p,
hsa-miR-7114-3p, hsa-miR-7114-5p, hsa-miR-718, hsa-miR-744-3p, hsa-miR-7515, hsa-miR-765, hsa-miR-769-5p, hsa-miR-7704, hsa-miR-7853-5p, hsa-miR-7855-5p, hsa-miR-7856-5p, hsa-miR-802, hsa-miR-8056, hsa-miR-8064, hsa-miR-8085, hsa-miR-8485, hsa-miR-873-5p, hsa-miR-889-5p, hsa-miR-891a-3p, hsa-miR-92a-1-5p, hsa-miR-92a-3p, hsa-miR-92b-3p, hsa-miR-93-5p, hsa-miR-939-3p, hsa-miR-940,
hsa-miR-942-3p

microRNA set: positive regulation of excitatory postsynaptic potential (GO:2000463)
